Organism: Homo sapiens
Source: Human Reference Atlas ASCT+B tables
Organ: liver
References: PMID:29313948; https://doi.org/10.1111/imm.12888

Protein markers (1):
- THBD (thrombomodulin)

Cell type: Conventional DC 1, liver
Located in: hepatic Lobule
